# Leptin

Organism: Homo sapiens
Source: NetPath, Enrichment Map gene sets

Genes (42):
ACACB CDK5 CFL2 CHUK CRP EGFR EIF4E EIF4EBP1 ERBB2 FYN GRB2 GSK3A GSK3B IGF1R IKBKB IRS1 IRS4 JAK1 JAK3 KHDRBS1 LEP LIMK1 MAPK1 MAPK8 NCOA1
NFKBIA PDE3A PLCG1 PLCG2 PRKAA1 PRKAA2 PRKCE RPS6 RPS6KA2 RPS6KB1 RUNX2 SH2B1 SHC1 SLC2A4 SOCS7 SRC STAT1
